Gene set: serotonin binding
Species: Homo sapiens
Database: Harmonizome dataset GO Molecular Function Annotations
Description: Interacting selectively and non-covalently with serotonin (5-hydroxytryptamine), a monoamine neurotransmitter occurring in the peripheral and central nervous systems, also having hormonal properties. (Gene Ontology, GO_0051378)
Link: http://amigo.geneontology.org/amigo/term/GO:0051378
Set type: molecular function
Association: gene-molecular function associations from curated gene annotations
Measurement: association by literature curation

Genes (8):
- HTR1B (5-hydroxytryptamine receptor 1B)
- HTR1D (5-hydroxytryptamine receptor 1D)
- HTR1E (5-hydroxytryptamine receptor 1E)
- HTR1F (5-hydroxytryptamine receptor 1F)
- HTR2A (5-hydroxytryptamine receptor 2A)
- HTR2B (5-hydroxytryptamine receptor 2B)
- HTR2C (5-hydroxytryptamine receptor 2C)
- HTR3A (5-hydroxytryptamine receptor 3A)
